Organism: Homo sapiens
Source: miEAA, GO Annotations indirect mature

microRNAs (90):
- hsa-miR-4257
- hsa-miR-301a-3p
- hsa-miR-520b-3p
- hsa-miR-608
- hsa-miR-4697-5p
- hsa-miR-769-5p
- hsa-miR-3666
- hsa-miR-6747-3p
- hsa-miR-373-3p
- hsa-miR-1180-5p
- hsa-miR-4764-5p
- hsa-miR-6846-5p
- hsa-miR-98-5p
- hsa-miR-6783-3p
- hsa-let-7a-5p
- hsa-miR-4664-5p
- hsa-miR-23b-5p
- hsa-miR-4651
- hsa-miR-519c-3p
- hsa-miR-6845-5p
- hsa-miR-186-5p
- hsa-miR-4295
- hsa-miR-7114-3p
- hsa-miR-8062
- hsa-miR-939-3p
- hsa-miR-6727-3p
- hsa-miR-4279
- hsa-miR-1976
- hsa-miR-6848-5p
- hsa-miR-302e
- hsa-miR-519a-3p
- hsa-miR-199a-3p
- hsa-miR-525-5p
- hsa-miR-302a-3p
- hsa-miR-302b-3p
- hsa-miR-1281
- hsa-miR-144-3p
- hsa-miR-23a-5p
- hsa-miR-377-3p
- hsa-miR-454-3p
- hsa-miR-4472
- hsa-miR-19b-3p
- hsa-miR-6890-5p
- hsa-miR-4485-5p
- hsa-let-7b-5p
- hsa-miR-520c-3p
- hsa-miR-2276-3p
- hsa-miR-520d-3p
- hsa-miR-4447
- hsa-miR-1237-5p
- hsa-miR-3942-3p
- hsa-miR-1228-3p
- hsa-miR-372-3p
- hsa-miR-130a-3p
- hsa-miR-130b-3p
- hsa-miR-4722-3p
- hsa-miR-6812-5p
- hsa-miR-660-3p
- hsa-miR-520a-5p
- hsa-miR-19a-3p
- hsa-miR-520a-3p
- hsa-miR-6747-5p
- hsa-miR-6737-5p
- hsa-miR-302d-3p
- hsa-miR-519b-3p
- hsa-let-7e-5p
- hsa-miR-6829-3p
- hsa-miR-342-5p
- hsa-miR-508-5p
- hsa-miR-301b-3p
- hsa-miR-6852-5p
- hsa-miR-3129-5p
- hsa-miR-6819-5p
- hsa-miR-4488
- hsa-miR-6791-3p
- hsa-miR-6762-5p
- hsa-miR-4726-5p
- hsa-miR-302c-3p
- hsa-miR-509-3p
- hsa-miR-6073
- hsa-miR-432-3p
- hsa-miR-6742-3p
- hsa-miR-199b-3p
- hsa-miR-1343-3p
- hsa-miR-5100
- hsa-miR-4640-5p
- hsa-miR-205-3p
- hsa-miR-101-3p
- hsa-miR-520e-3p
- hsa-miR-4506

microRNA set: farnesyltranstransferase activity (GO:0004311)
